GO term: blood microparticle
Species: Gallus gallus
Database: Gene Ontology annotations
Description: A phospholipid microvesicle that is derived from any of several cell types, such as platelets, blood cells, endothelial cells, or others, and contains membrane receptors as well as other proteins characteristic of the parental cell. Microparticles are heterogeneous in size, and are characterized as microvesicles free of nucleic acids.
Identifier: GO:0072562
Synonyms: cell membrane microparticle
Parent terms: is a cellular anatomical structure; part of extracellular region
Aspect: cellular component
Evidence codes: IBA biological aspect of ancestor

Genes annotated directly (1):
- C1R (complement C1r): is active in, IBA
